Set: GOBP_FATTY_ACID_DERIVATIVE_CATABOLIC_PROCESS
Species: Mus musculus
Database: MSigDB 2026.2.Mm, GO biological process
Description: fatty acid derivative catabolic process
Exact source: GO:1901569

Members (33):
Nudt19 Ptgr1 Acot2 Acat1 Cyp4a30b Cbr1b Cyp4a10 Oxct2b Cyp4a31 Cbr1 Cyp4a32 Dpep1 Cyp4a14 Fitm2 Abhd16a Cyp4a12a Cyp4f40 Cyp4a29 Abcd1 Acot7 Hpgd Oxct2a Adhfe1 Cyp4a12b Cyp4f18
Mmut Oxct1 Nudt8 Lypla2 Cyp4f15 Cyp4f14 Dpep2 Nudt7
